InterPro Predicted Protein Domain Annotations
Organism: Homo sapiens
Source: Harmonizome
Protein domains predicted for gene products based on sequence similarity to known domain signatures

## High mobility group box domain 5
Genes: UBTF

## Kinesin-like protein KIF12
Genes: KIF12

## Pro-opiomelanocortin/corticotropin, ACTH, central region
Genes: POMC

## Mur ligase, C-terminal
Genes: FPGS

## Ribosomal protein L24e domain
Genes: RPL24, RSL24D1

## Selenoprotein P, C-terminal
Genes: SELENOP

## Fis1, C-terminal tetratricopeptide repeat
Genes: FIS1

## Allantoicase domain
Genes: ALLC

## Lipoxygenase, iron binding site
Genes: ALOX12, ALOX12B, ALOX15, ALOX15B, ALOX5, ALOXE3

## Transcription factor II-I
Genes: GTF2I, GTF2IRD1

## Ku70, bridge and pillars domain
Genes: XRCC6

## DNA/pantothenate metabolism flavoprotein, C-terminal
Genes: PPCS

## E3 ubiquitin-protein ligase Trim36
Genes: TRIM36

## Aspartate-tRNA ligase, class IIb, bacterial/mitochondrial-type
Genes: DARS2

## Glycine cleavage system H-protein, subgroup
Genes: GCSH

## AmpG-like permease/Acetyl-coenzyme A transporter 1
Genes: SLC33A1

## DNA breaking-rejoining enzyme, catalytic core
Genes: TOP1, TOP1MT

## SAC3/GANP/Nin1/mts3/eIF-3 p25
Genes: LENG8, MCM3AP

## CAS family, DUF3513
Genes: BCAR1, CASS4, EFS, NEDD9

## Ribosomal protein L11, N-terminal
Genes: MRPL11, RPL12

## Contactin-associated protein-like 4
Genes: CNTNAP4

## A-kinase anchor protein 2, C-terminal domain
Genes: PALM2AKAP2, MISP

## Tetratricopeptide repeat protein 7A
Genes: TTC7A

## Tumour necrosis factor receptor 3
Genes: LTBR

## F-actin capping protein, beta subunit, conserved site
Genes: CAPZB

## Maf transcription factor, N-terminal
Genes: MAF, MAFA, MAFB, NRL

## Adenylate cyclase-associated CAP, C-terminal
Genes: CAP1, CAP2, RP2, TBCCD1

## Alpha-catulin 1
Genes: CTNNAL1

## WD repeat-containing and planar cell polarity effector protein Fritz
Genes: WDPCP

## Parathyroid hormone-responsive B1
Genes: BBS9

